Gene set: ligase
Species: Homo sapiens
Database: Harmonizome dataset Phosphosite Textmining Biological Term Annotations
Set type: biological term
Association: protein-biological term associations by occurrence of biological term in abstracts of publications describing phosphosite on protein
Measurement: association by text-mining

Genes (307):
AKT1, ANAPC1, APLF, AR, ARAF, ARHGEF15, ARHGEF7, ARRB1, ATF4, ATG13, ATM, AURKB, BARD1, BCAR1, BLK, BORA, BRCA1, CAMK2A, CAMK2B, CARD9, CBL, CBLB, CBLC, CBX4, CCDC50,
CCDC6, CCND1, CCNE1, CCNE2, CDC20, CDC25A, CDC25B, CDC25C, CDC34, CDH1, CDH13, CDK5, CDKN1A, CDKN1B, CDKN1C, CDKN2A, CDT1, CEBPB, CFL1, CFLAR, CHEK1, CHEK2, CHUK, CLCN2, COP1,
CREBBP, CRKL, CRTC2, CRYAB, CSF1R, CTNNB1, CTTN, CUL3, CUL5, CXCR4, CYP3A4, DAXX, DCLRE1C, DEPTOR, DOK1, DPYSL2, DTL, DUSP1, EEF2, EEF2K, EGFR, EIF2B5, EIF4E, EIF4EBP1, EIF4G1,
ELAVL1, ELF4, EP300, EPM2A, EPOR, ERBB2, ESR1, ESR2, ESRRA, ESRRG, EXOSC9, FBXL2, FBXO4, FBXO43, FBXO5, FBXW5, FBXW7, FBXW8, FGD1, FLT1, FLT3, FOS, FOXO1, FOXO3, FZR1,
GRM5, GSK3B, GTF2IRD1, H2AX, H3C1, HERC2, HGS, HRAS, HSF1, HSP90AA1, HSP90AB1, HSPA1A, HSPB1, IFNAR1, IKBKB, IKBKG, IL33R, IRF3, IRF7, IRS1, ITCH, JAK2, JUN, JUNB, KATNA1,
KDR, KEAP1, KIT, KLF4, KLF5, KMT2A, KMT5A, LAT, LCP2, LIG1, LIG3, LIG4, LPCAT1, MAK, MAP3K7, MAPK1, MAPK14, MAPK3, MAPK7, MAPRE3, MAPT, MCL1, MCM2, MDM2, MDM4,
MET, MFN2, MID1, MOS, MRE11, MTOR, MYB, MYC, MYCN, MYOD1, NBN, NCOA3, NDFIP2, NEDD4, NEDD4L, NF2, NFATC2, NFE2L1, NFE2L2, NFKB1, NFKB2, NFKBIA, NFKBIB, NFKBIE, NGFR,
NHEJ1, NOS3, NOTCH1, NRIP1, OCLN, ODF1, PCGF1, PCNA, PDCD4, PDGFRB, PDLIM2, PELI1, PHLPP1, PIAS1, PIK3R2, PIN1, PINK1, PJA2, PLCG1, PML, PNKP, POLR2A, PPP1R3C, PPP2CA, PPP2R5C,
PRKD1, PRKDC, PRKN, PRLR, PTEN, PTK2, PTK2B, PTTG1, RACK1, RAD17, RAD18, RAF1, RAG2, RANGAP1, RASSF1, RB1, RBCK1, RBL2, RBX1, RCHY1, RELA, RET, RHOT1, RHOT2, RICTOR,
RIGI, RIPK2, RLIM, RNF2, RNF20, RNF40, RNF7, RPA2, RPS6, RPS6KB1, RRM2, RRM2B, RUNX1, SATB1, SCN8A, SCNN1B, SCNN1G, SGK1, SGK3, SH2B2, SH3GL2, SH3RF1, SHC1, SIAH1, SIAH2,
SIK2, SIPA1L1, SKP2, SLC1A2, SLC1A6, SMAD1, SMAD2, SMAD3, SMC1A, SMC3, SMURF1, SNCA, SNCAIP, SP1, SPRY2, SRC, SREBF1, STAT1, STAT4, STAT5A, SYK, TAL1, TAX1BP1, TELO2, TLN1,
TOP2A, TOPORS, TP53, TP53BP1, TRIM21, TRIM32, TSC2, TTC3, TTI1, TXN, UBA1, UBE2J1, UBE2R2, UHRF1, UIMC1, ULK1, USP10, USP37, USP8, VAV1, VHL, WDR77, WEE1, WRN, WWTR1,
XIAP, XRCC1, XRCC4, YAP1, ZAP70, ZC3HC1, ZFYVE28
